Organism: Homo sapiens
Source: Gene Ontology annotations
Aspect: molecular function
Evidence codes: TAS traceable author statement

Genes annotated directly (1):
- XPC (XPC complex subunit, DNA damage recognition and repair factor): enables, TAS PMID:19941824

GO term: heteroduplex DNA loop binding
Binding to a DNA segment containing a loop. A loop occurs when DNA contains a large insertion or deletion that causes a region of unpaired single-stranded DNA to loop out, while the rest of the DNA is in a paired double-stranded configuration.
Identifier: GO:0000404
Parent terms: is a DNA secondary structure binding; is a DNA insertion or deletion binding
